# Koolen-de Vries syndrome due to a point mutation

Organism: Homo sapiens
Source: GenCC gene-disease validity submissions

Genes (1):
- KANSL1 (KAT8 regulatory NSL complex subunit 1): supportive (autosomal dominant, Orphanet) PMID:20301783 PMID:22544363

Identifier: MONDO:0018217
